# mesoderm development (GO:0007498)

Organism: Rattus norvegicus
Source: miEAA, GO Annotations indirect mature

microRNAs (12):
- rno-miR-203a-3p
- rno-miR-130a-3p
- rno-miR-30a-5p
- rno-miR-29b-3p
- rno-miR-30c-5p
- rno-miR-30b-5p
- rno-miR-150-5p
- rno-miR-382-5p
- rno-miR-146a-5p
- rno-miR-29a-3p
- rno-miR-30e-5p
- rno-miR-290
